# spinocerebellar ataxia 5

Organism: Xenopus tropicalis
Source: Alliance of Genome Resources disease annotations
Evidence codes: IEA electronic annotation

An autosomal dominant cerebellar ataxia that is characterized by the early-onset of cerebellar signs and eye movement abnormalities with a very slow disease progression, and has material basis in mutation in the SPTBN2 gene.

Associated genes (4):
- sptb (spectrin beta, erythrocytic): implicated via orthology, IEA based on β-Spec (Dme)
- sptbn4 (spectrin, beta, non-erythrocytic 4): implicated via orthology, IEA based on β-Spec (Dme)
- sptbn1 (spectrin, beta, non-erythrocytic 1): implicated via orthology, IEA based on β-Spec (Dme)
- sptbn2 (spectrin, beta, non-erythrocytic 2): implicated via orthology, IEA based on SPTBN2 (Hsa), Sptbn2 (Mmu), β-Spec (Dme)

Identifier: DOID:0050882
Synonyms: SCA5; spinocerebellar ataxia type 5
Parent terms: is a autosomal dominant cerebellar ataxia
